Organism: Homo sapiens
Source: Harmonizome dataset CCLE Cell Line Gene CNV Profiles
Set type: cell line
Association: gene-cell line associations by copy number variation of gene across cell lines
Measurement: copy number variation by microarray

High copy number (36):
- TRAP1 (TNF receptor associated protein 1)
- DYNC1H1 (dynein cytoplasmic 1 heavy chain 1)
- WDR72 (WD repeat domain 72)
- PUS7 (pseudouridine synthase 7)
- NPHP4 (nephrocystin 4)
- TMPRSS2 (transmembrane serine protease 2)
- LOC255654
- TFB2M (transcription factor B2, mitochondrial)
- CNST (consortin, connexin sorting protein)
- ANKFY1 (ankyrin repeat and FYVE domain containing 1)
- GALK2 (galactokinase 2)
- S100B (S100 calcium binding protein B)
- LOC100134868 (uncharacterized LOC100134868)
- NSD2 (nuclear receptor binding SET domain protein 2)
- LINC00589 (long independently transcribed non-coding RNA 589)
- C20orf96 (chromosome 20 open reading frame 96)
- FAM182A (family with sequence similarity 182 member A)
- KDM3B (lysine demethylase 3B)
- PCDH10 (protocadherin 10)
- MGAT5 (alpha-1,6-mannosylglycoprotein 6-beta-N-acetylglucosaminyltransferase)
- SMYD3 (SET and MYND domain containing 3)
- ATF6B (activating transcription factor 6 beta)
- SPAG16 (sperm associated antigen 16)
- LCLAT1 (lysocardiolipin acyltransferase 1)
- LINC01193 (long independently transcribed non-coding RNA 1193)
- FGF1 (fibroblast growth factor 1)
- NF1P2 (neurofibromin 1 pseudogene 2)
- CTDSPL (CTD small phosphatase like)
- ERBB3 (erb-b2 receptor tyrosine kinase 3)
- NEFH (neurofilament heavy chain)
- TNXB (tenascin XB)
- PLA2G6 (phospholipase A2 group VI)
- CADM2 (cell adhesion molecule 2)
- TMEM51 (transmembrane protein 51)
- CETN1 (centrin 1)
- CLEC18C (C-type lectin domain family 18 member C)

Low copy number (83):
FNDC5, ZNF461, SPANXA2-OT1, KLHL3, MIR874, ELAVL4, ADCY2, DBNDD1, KCNN2, LOC442132, CR2, PARVB, C7, CRYZL1, S100PBP, TINAGL1, LINC01226, PEF1, ZBTB8B, RBBP4, TSLIG1, BSDC1, FAM229A, TSSK3, NHSL3,
YARS1, FABP3, SERINC2, HCRTR1, ACACA, MIR4254, COL16A1, FAM167B, DCDC2B, IQCC, CCDC28B, EIF3I, MTMR9LP, TMEM234, ZCCHC17, SNRNP40, NKAIN1, TMEM39B, PTP4A2, KHDRBS1, SPOCD1, SYNC, ZBTB8A, HDAC1, MARCKSL1,
RHOU, ADGRB2, LCK, TXLNA, KPNA6, ACOT2, SDC3, SNORD103C, PUM1, SNORD103B, SNORD103A, MATN1-AS1, MATN1, ITSN1, MIR4420, GPR34, MAST4, LCE3D, GPR82, LAPTM5, LDC1P, OR51E1, PLCE1-AS1, TBC1D12, NOC3L,
ADAM12, CREB5, FHIT, HELLS, CASK, STS, CYP2C19, CYP2C18

Gene list: DV90
